PTGFR (Homo sapiens): relations recorded in curated interaction databases

PTGFR interacts with AGTR1 (BioGRID) [PMID 25512374]; ALG6 (BioGRID) [PMID 26186194]; ATP12A (IntAct/BioGRID) [PMID 26186194, 28514442, 33961781]; ATP2B2 (IntAct/BioGRID) [PMID 26186194, 28514442, 33961781]; ATP2B3 (IntAct/BioGRID) [PMID 26186194, 28514442, 33961781]; DNAJC5 (IntAct/BioGRID) [PMID 26186194, 28514442, 33961781]; FANCD2 (BioGRID) [PMID 31180492]; HSP90B1 (IntAct/BioGRID) [PMID 30021884]; MBOAT7 (IntAct/BioGRID) [PMID 26186194, 28514442]; NDFIP1 (IntAct/BioGRID) [PMID 26186194, 28514442, 33961781]; NDFIP2 (BioGRID) [PMID 26186194]; PTGDS (HPRD) [PMID 8300593]; PTGER1 (HPRD) [PMID 8253813]; PTGER2 (HPRD) [PMID 8163486]; PTGES2 (HPRD) [PMID 8300593]; RHBDD3 (BioGRID) [PMID 26186194]; SLC20A2 (IntAct/BioGRID) [PMID 26186194, 28514442, 33961781]; YIPF4 (IntAct/BioGRID) [PMID 28514442].